CHRNA1
Homo sapiens, Harmonizome dataset Pathway Commons Protein-Protein Interactions

cholinergic receptor, nicotinic, alpha 1 (muscle). The muscle acetylcholine receptor consiststs of 5 subunits of 4 different types: 2 alpha subunits and 1 each of the beta, gamma, and delta subunits. This gene encodes an alpha subunit that plays a role in acetlycholine binding/channel gating. Alternatively spliced transcript variants encoding different isoforms have been identified. [provided by RefSeq, Nov 2012] (NCBI Entrez Gene Database, 1134)

Link: http://www.ncbi.nlm.nih.gov/gene/1134
Set type: interacting protein
Association: protein-protein associations from low-throughput or high-throughput protein-protein interaction data
Measurement: association by data aggregation

Genes (7):
CHRND, CHRNE, CHRNG, ITGA7, SNAP25, STX1A, VAMP2
